Organism: Homo sapiens
Source: PathWhiz, Enrichment Map gene sets

Genes (8):
GNB1, ITPR1, HRH1, PLCB1, GNG2, GNAQ, PRKCB, NFKB1

Pathway: Betahistine H1-Antihistamine Action
Identifier: PW061694
